Organism: Homo sapiens
Source: Harmonizome dataset CTD Gene-Chemical Interactions
Set type: chemical
Association: gene-chemical associations by manual literature curation
Measurement: association by literature curation

Genes (79):
- ABCB11 (ATP binding cassette subfamily B member 11)
- ACE2 (angiotensin converting enzyme 2)
- ADRB2 (adrenoceptor beta 2)
- AGER (advanced glycosylation end-product specific receptor)
- AGT (angiotensinogen)
- AGTR1 (angiotensin II receptor type 1)
- AGTR2 (angiotensin II receptor type 2)
- ALOX15 (arachidonate 15-lipoxygenase)
- ALOX5 (arachidonate 5-lipoxygenase)
- AMBP (alpha-1-microglobulin/bikunin precursor)
- ATP1A2 (ATPase Na+/K+ transporting subunit alpha 2)
- ATP1A3 (ATPase Na+/K+ transporting subunit alpha 3)
- BAX (BCL2 associated X, apoptosis regulator)
- BCL2 (BCL2 apoptosis regulator)
- CASP3 (caspase 3)
- CASP8 (caspase 8)
- CASP9 (caspase 9)
- CAT (catalase)
- CCL2 (C-C motif chemokine ligand 2)
- CCL3 (C-C motif chemokine ligand 3)
- CCL5 (C-C motif chemokine ligand 5)
- COL3A1 (collagen type III alpha 1 chain)
- CREB1 (cAMP responsive element binding protein 1)
- CXCL1 (C-X-C motif chemokine ligand 1)
- CYCS (cytochrome c, somatic)
- CYP2C9 (cytochrome P450 family 2 subfamily C member 9)
- EDN1 (endothelin 1)
- ENG (endoglin)
- F3 (coagulation factor III, tissue factor)
- FLT1 (fms related receptor tyrosine kinase 1)
- FN1 (fibronectin 1)
- FOS (Fos proto-oncogene, AP-1 transcription factor subunit)
- GJA1 (gap junction protein alpha 1)
- GPT (glutamic--pyruvic transaminase)
- HMOX1 (heme oxygenase 1)
- ICAM1 (intercellular adhesion molecule 1)
- IFNG (interferon gamma)
- IL1A (interleukin 1 alpha)
- IL6 (interleukin 6)
- ITGA3 (integrin subunit alpha 3)
- ITGA6 (integrin subunit alpha 6)
- MAPK1 (mitogen-activated protein kinase 1)
- MAPK3 (mitogen-activated protein kinase 3)
- MMP2 (matrix metallopeptidase 2)
- MYC (MYC proto-oncogene, bHLH transcription factor)
- MYH6 (myosin heavy chain 6)
- MYH7 (myosin heavy chain 7)
- MYLK (myosin light chain kinase)
- NCF1 (neutrophil cytosolic factor 1)
- NDST1 (N-deacetylase and N-sulfotransferase 1)
- NFKB1 (nuclear factor kappa B subunit 1)
- NOS1 (nitric oxide synthase 1)
- NOS2 (nitric oxide synthase 2)
- NOS3 (nitric oxide synthase 3)
- NPPA (natriuretic peptide A)
- NPR1 (natriuretic peptide receptor 1)
- PDGFB (platelet derived growth factor subunit B)
- PRKCB (protein kinase C beta)
- PRL (prolactin)
- PTGS2 (prostaglandin-endoperoxide synthase 2)
- PTH1R (parathyroid hormone 1 receptor)
- PTHLH (parathyroid hormone like hormone)
- REN (renin)
- SDC2 (syndecan 2)
- SELP (selectin P)
- SFRP2 (secreted frizzled related protein 2)
- SLC22A12 (solute carrier family 22 member 12)
- SLC22A9 (solute carrier family 22 member 9)
- SLC2A9 (solute carrier family 2 member 9)
- SOD2 (superoxide dismutase 2)
- SOD3 (superoxide dismutase 3)
- SREBF1 (sterol regulatory element binding transcription factor 1)
- TGFB1 (transforming growth factor beta 1)
- TJP1 (tight junction protein 1)
- TNF (tumor necrosis factor)
- TP53 (tumor protein p53)
- UCP2 (uncoupling protein 2)
- VCAM1 (vascular cell adhesion molecule 1)
- VEGFA (vascular endothelial growth factor A)

Gene list: Losartan
A biphenylyltetrazole where a 1,1'-biphenyl group is attached at the 5-position and has an additional trisubstituted imidazol-1-ylmethyl group at the 4'-position (Chemical Entities of Biological Interest Ontology, CHEBI_6541)
Link: http://ctdbase.org/detail.go?type=chem&acc=D019808
